Organism: Homo sapiens
Source: Harmonizome dataset GO Molecular Function Annotations 2015
Set type: molecular function

Genes (13):
- ALDH1A3 (aldehyde dehydrogenase 1 family member A3)
- CRYL1 (crystallin lambda 1)
- HPGD (15-hydroxyprostaglandin dehydrogenase)
- SIRT4 (sirtuin 4)
- SIRT6 (sirtuin 6)
- UXS1 (UDP-glucuronate decarboxylase 1)
- SIRT7 (sirtuin 7)
- SIRT5 (sirtuin 5)
- SIRT3 (sirtuin 3)
- HADH (hydroxyacyl-CoA dehydrogenase)
- SIRT2 (sirtuin 2)
- GLUD1 (glutamate dehydrogenase 1)
- SIRT1 (sirtuin 1)

Set: nad+ binding
Link: http://amigo.geneontology.org/amigo/term/GO:0070403
